# Microangiopathy, Diabetic

Organism: Homo sapiens
Source: DisGeNET, all sources
Class: Disease or Syndrome

Score 0.3 or more (16):
AGER, MTHFR, NOS3, ADCY3, ADCY8, ALB, FASLG, ASS1, CASP3, CREM, HMOX1, HP, SERPINF1, RELA, THBS1, THBS2

Score below 0.1, mostly text-mined (13):
PON1, IGF1, AGTR1, AKR1B1, CRH, ACE, EDN1, GRN, MOK, RARRES2, TLR2, ATP6AP2, HOTTIP

UMLS: C0025945
